Phenotype: auxotrophy
Species: Schizosaccharomyces pombe
Database: PomBase single-locus phenotype annotations
Description: A phenotype in which a cell requires a particular organic compound, which is not required by a wild-type cell for its growth. Auxotrophy usually results from a cell's inability to synthesize the compound.
Identifier: FYPO:0000128
Synonyms: auxotrophic growth; auxotrophy during vegetative growth
Parent terms: is a phenotype
Child terms with annotated genes: growth auxotrophic for arginine (38); growth auxotrophic for asparagine (1); growth auxotrophic for cysteine (16); growth auxotrophic for ethanolamine (1); growth auxotrophic for lysine (9); growth auxotrophic for methionine (13); growth auxotrophic for phenylalanine (1); growth auxotrophic for sulfite (1); growth auxotrophic for antioxidant (11); growth auxotrophic for leucine (4); growth auxotrophic for adenine (11); growth auxotrophic for uracil (6); growth auxotrophic for thiamine (4); growth auxotrophic for histidine (7); growth auxotrophic for glutamine (2); growth auxotrophic for glutathione (3); growth auxotrophic for sulfur-containing amino acid (2); growth auxotrophic for pyridoxine (1); growth auxotrophic for histidine or lysine (1); growth auxotrophic for choline (3); growth auxotrophic for proline (2); growth auxotrophic for tyrosine (1); growth auxotrophic for glutamate (3); growth auxotrophic for tryptophan (3); growth auxotrophic for aspartate (1); growth auxotrophic for isoleucine (1); growth auxotrophic for valine (1); growth auxotrophic for para-hydroxy benzoic acid (1)

Genes whose perturbation gives this phenotype (1):
- cho1 (phosphatidyl-N-dimethylethanolamine N-methyltransferase): cho1delta (deletion, cell growth assay) PMID:9755189; cho1-6 (unknown, Not assayed or wild type, cell growth assay) PMID:9755189

Further genes annotated to more specific terms (128):
ade1 ade10 ade2 ade3 ade4 ade5 ade6 ade7 ade8 ade9 ado1 aga1 arg1 arg11 arg12 arg3 arg4 arg41 arg5 arg6 asn1 atd1 atp1 atp10 atp12
atp17 caa1 cap1 cbp3 cbp8 cho2 coq10 coq11 coq12 coq3 coq4 coq5 coq6 coq7 coq8 coq9 cys11 cys2 dlp1 dps1 fil1 gcs1 gln1 glt1 gpd2
grx5 gsa1 his1 his2 his3 his4 his5 his7 hmt2 idh1 idh2 ilv3 lat1 leu1 leu2 leu3 leu5 lin1 liz1 lys1 lys12 lys2 lys3 lys4 lys7
lys9 maa1 mce1 mef2 met1 met11 met14 met16 met26 met3 met6 met8 met9 mms19 mpa1 mss1 nmt1 pdb1 pha2 pos5 ppr7 ppr8 pps1 ppt1 pro1
pro2 rxt2 sam1 sir1 snz1 sod1 SPOM_SPAC227.17C SPOM_SPAC27E2.01 SPOM_SPBC365.16 sua1 thi1 thi2 thi4 tho3 tol1 trp1 trp3 trp4 trx1 trx2 tyr1 ura1 ura2 ura3 ura4
ura5 vas2 yaf9
